# uveal coloboma-cleft lip and palate-intellectual disability

Organism: Danio rerio
Source: Alliance of Genome Resources disease annotations
Evidence codes: IEA electronic annotation

A syndrome characterized by uveal coloboma and variable degrees of orofacial clefting, intellectual disability, and hearing impairment that has material basis in heterozygous mutation in YAP1 on 11q22.1.

Associated genes (1):
- yap1 (Yes1 associated transcriptional regulator): implicated via orthology, IEA based on YAP1 (Hsa)

Identifier: DOID:0111249
Synonyms: COB1; coloboma, cleft lip/palate and mental retardation syndrome; coloboma-microphthalmos syndrome; coloboma-microphthalmos syndrome associated with sensorineural hearing loss, hematuria, and cleft lip/palate; ocular coloboma with or without hearing impairment, cleft lip/palate, and/or impaired intellectual development; ocular coloboma with or without hearing impairment, cleft lip/palate, and/or mental retardation
Parent terms: is a autosomal dominant disease; is a sensorineural hearing loss; is a intellectual disability; is a coloboma; is a syndrome; is a cleft palate; is a Hearing Loss; is a cleft lip
